# histone H3K9me2 methyltransferase activity

Organism: Macaca mulatta
Source: Gene Ontology annotations
Aspect: molecular function
Evidence codes: IEA electronic annotation

Catalysis of the reaction: N6,N6-dimethyl-L-lysyl9-[histone H3] + S-adenosyl-L-methionine = H+ + N6,N6,N6-trimethyl-L-lysyl9-[histone H3] + S-adenosyl-L-homocysteine. This reaction is the addition of a single methyl group to the dimethylated lysine residue at position 9 of histone H3, producing histone H3K9me3.

Genes annotated directly: enables, IEA (4):
SUV39H1 SUV39H2 SETDB2 SETDB1

Identifier: GO:0140947
Synonyms: histone dimethyl-lysine(H3K9) N-methyltransferase activity (H3-K9 specific); histone H3K9me2 methylase activity
Parent terms: is a histone H3K9 methyltransferase activity
